# GOBP_REGULATION_OF_POSTSYNAPTIC_MEMBRANE_ORGANIZATION

Organism: Homo sapiens
Source: MSigDB 2026.2.Hs, GO biological process

regulation of postsynaptic membrane organization

Members (6):
- APOE (apolipoprotein E)
- GIT1 (GIT ArfGAP 1)
- PPFIA1 (PPFI scaffold protein A1)
- RAPSN (receptor associated protein of the synapse)
- SSH1 (slingshot protein phosphatase 1)
- ZDHHC2 (zDHHC palmitoyltransferase 2)

Exact source: GO:1901626
